microRNA set: response to L-ascorbic acid (GO:0033591)
Species: Rattus norvegicus
Database: miEAA, GO Annotations indirect mature

microRNAs (7):
rno-miR-1-3p rno-miR-145-5p rno-miR-15b-5p rno-miR-16-5p rno-miR-203a-3p rno-miR-34a-5p rno-miR-503-5p
